# gonadotropin-releasing hormone receptor binding

Organism: Homo sapiens
Source: Gene Ontology annotations
Aspect: molecular function
Evidence codes: IBA biological aspect of ancestor

Binding to a receptor for gonadotropin-releasing hormone (GnRH), a peptide hormone that is synthesized and released by the hypothalamus and is responsible for the release of follicle-stimulating hormone (FSH) and luteinizing hormone (LH) from the anterior pituitary.

Genes annotated directly (2):
- GNRH1 (gonadotropin releasing hormone 1): enables, IBA
- GNRH2 (gonadotropin releasing hormone 2): enables, IBA

Identifier: GO:0031530
Synonyms: GnRH receptor binding; gonadotrophin-releasing hormone receptor binding
Parent terms: is a peptide hormone receptor binding
